Organism: Homo sapiens
Source: Harmonizome dataset Pathway Commons Protein-Protein Interactions
Set type: interacting protein
Association: protein-protein associations from low-throughput or high-throughput protein-protein interaction data
Measurement: association by data aggregation

Genes (186):
ACTB, AJUBA, ALB, ALDOA, ANGPT2, ANKAR, ANXA2, ASPH, ATP1A1, ATP5F1A, ATP6V1G2, AURKA, BBS4, BOLA2, BPNT1, CAB39, CALB1, CALCOCO2, CALM1, CALU, CCP110, CDIPT, CDK11A, CDK11B, CDKN1A,
CEP57, CEP76, CEP97, CKB, CKM, CKMT1A, CNTNAP2, CPLX1, CRISPLD2, DCD, DDAH1, DISC1, DNAJA1, DNM1, DPYSL2, DRC4, DSG1, DSP, DTD1, DYNLL1, ECH1, EEF1A1, EIF5A, EMD, ENO3,
ERC2, ESR1, EXOC1, EXOC4, FAR1, FBXO2, FH, FLG2, FLNA, FLNC, FSCN1, FYCO1, GAPDH, GDI1, GDI2, GEMIN2, GEMIN4, GNAI1, GPC4, GRB10, GSTM1, GUK1, HADHA, HADHB, HBA2,
HIRIP3, HNF4A, HNRNPA2B1, HNRNPF, HRNR, HSP90AA1, HSPA5, HSPA6, HSPA8, HSPA9, HSPB1, IGHG1, IQCB1, IQGAP3, ITGA11, KIF24, LDHAL6A, LOX, LPCAT2, LTN1, MAG, MAP1B, MAPK10, MAPRE1, MDH1,
MRPL16, MSR1, MYH9, MYO1C, NAP1L1, NEFM, NEURL4, NUDT3, NUP188, OXCT1, PAFAH1B1, PCM1, PCP4, PCP4L1, PEA15, PEBP1, PFDN2, PGAM1, PGD, PGK1, PIP, PPP3R1, PRDX1, PRKDC, PSMA1,
PSMA2, PSMA3, PSMA4, PSMA5, PSMA6, PSMA7, PSMB1, PSMB2, PSMB3, PSMB5, PSMB6, PSMB7, PTPN11, QDPR, RAB14, RAB1A, RAB35, RAB3C, RCN2, RNH1, RRBP1, SEC16A, SERPINH1, SGPL1, SH3BGRL2,
SKP1, SLC25A3, SLC5A3, SMN2, SPATA24, SQOR, STXBP1, SUMO1, SVOPL, SYN2, THBS1, TPI1, TPM1, TRIM21, TUBA1A, TUBA1B, TUBA1C, TUBA4A, TUBA4B, TUBB, TUBB2A, TUBB3, TUBB4B, TUBB6, TUBB8,
TWF2, UBC, UBE2K, UBE2V1, UBE3B, UCHL1, VAMP2, XPOT, YBX1, YWHAB, ZNF423

Gene set: CEP290
centrosomal protein 290kDa. This gene encodes a protein with 13 putative coiled-coil domains, a region with homology to SMC chromosome segregation ATPases, six KID motifs, three tropomyosin homology domains and an ATP/GTP binding site motif A. The protein is localized to the centrosome and cilia and has sites for N-glycosylation, tyrosine sulfation, phosphorylation, N-myristoylation, and amidation. Mutations in this gene have been associated with Joubert syndrome and nephronophthisis and the presence of antibodies against this protein is associated with several forms of cancer. [provided by RefSeq, Jul 2008] (NCBI Entrez Gene Database, 80184)
Link: http://www.ncbi.nlm.nih.gov/gene/80184
